Gene set: NUP82
Organism: Saccharomyces cerevisiae
Source: YeastEnrichr library PPI Hubs BioGRID 2018
Set type: interaction partners of the named gene

Genes (59):
YCK1 RPB8 ATG17 NUP84 NUP120 CRM1 NUP53 ISW1 NUP188 ORC1 NUP98 NMD3 STF1 ASM4 GLE2 MLP1 MLP2 SAC3 NNF2 SHE9 SSB2 POM34 DYN2 HRR25 NOP53
SPC25 MEX67 HOG1 NUP85 DHH1 PSE1 NDC1 NUP133 SHY1 TSC11 NUP1 NUP192 NUF2 SSA4 TRIM39 MSN5 NSP1 ERP3 NUP170 NUP42 NUP100 NUM1 CCDC53 GLE1 NUP82
CLB2 SEH1 NUP62 NUP116 NAB2 POM152 CCR4 NUP159 KXD1
